Organism: Xenopus tropicalis
Source: Gene Ontology annotations
Aspect: biological process
Evidence codes: IBA biological aspect of ancestor

Genes annotated directly: involved in, IBA (4):
- abi1 (abl interactor 1)
- abi2 (abl-interactor 2)
- abi3 (ABI family member 3)
- raph1 (Ras association (RalGDS/AF-6) and pleckstrin homology domains 1)

Further genes annotated to more specific terms (243):
abitram, actg1, ankrd16, ankrd27, ankrd55, aplp1, aplp2, app, arhgef25, ark2c, bdnf, bmp7, boc, bsg, btbd3, cdk5, cdk5r1, cdk5r2, celsr2, chl1, chn1, cntn1, cntn2, cntn4, cntn5,
cntnap1, crb1, cspg5, ctnna2, ctnnd2, cyfip1, cyfip2, dag1, dbn1, dbnl, dcc, dchs2, dclk1, dock10, dock7, draxin, dscaml1, efna1, efna2, efna3, efna4, efna5, efnb1, efnb2, efnb3,
enah, epha2, epha3, epha4, epha5, epha6, epha7, epha8, ephb1, ephb2, ephb3, ephb4, evl, flrt3, foxb1, gas7, impact, isl2, kifbp, l1cam, lama1, lama3, lama5, lamb1, lamb3,
lamb4, lamc2, llph, LOC100486032, LOC100487727, LOC100488704, LOC100490567, LOC100493985, LOC100494394, LOC100494929, LOC100495971, LOC100496269, LOC100498128, LOC101730221, LOC101730936, LOC101732101, LOC101732166, LOC101732328, LOC101732794, LOC101733330, LOC101733468, LOC101733778, LOC101734770, LOC101735228, LOC105947043,
LOC108645249, LOC108645269, LOC108645372, LOC108645398, LOC108645634, LOC108645698, LOC108645842, LOC108648112, LOC116406651, LOC116406964, LOC116406965, LOC116406966, LOC116406967, LOC116406968, LOC116406969, LOC116406970, LOC116406971, LOC116406972, LOC116406975, LOC116407991, LOC116407992, LOC116408021, LOC116408051, LOC116408223, LOC116408587,
LOC116409467, LOC116409475, LOC116409704, LOC116410387, LOC116410493, LOC116410878, LOC116410899, LOC116411572, LOC116411592, LOC116411656, LOC116411657, LOC116411660, LOC116411710, LOC116412251, LOC116412310, LOC116412384, map1a, map1b, map1s, map4k4, map6, mink1, mnx1, mycbp2, myo10.2,
myo16, myo9b, myot, nckap1, nckap1l, neo1, nexn, nfasc, ngf, notch1, notch3, nptn, nptx1, nrcam, nrk, nrn1, nrn1l, nrp1, nrp2, ntf4, ntn1, ntn4, ntng1, ntng2, nyap1,
nyap2, pacsin1, pak1, plppr4, plxna1, plxna4, ppip5k1, ppp1r12a, ppp1r12c, ptpro, qars1, rac3, robo1, ryk, sdc2, sdk2, sema3a, sema3b, sema3c, sema3d, sema3e, sema3f, sema3fl, sema4a, sema4b,
sema4c, sema4d, sema5b, sema6a, sema6b, sema6c, sema6d, sema7a, shtn1, slc39a12, slit1, slit2, slit3, slitrk1, slitrk2, slitrk3, slitrk4, slitrk5, slitrk6, smo, spast, spg11, sptbn4, ssna1, stk35,
tenm1, tenm2, tenm3, tenm4, tmem108, tnik, ulk1, ulk2, unc5a, unc5b, unc5c, unc5d, usp33, vasp, ventx2.2, XB22169588, XB5969698, zdhhc17

GO term: cell projection morphogenesis
The process in which the anatomical structures of a cell projection are generated and organized.
Identifier: GO:0048858
Parent terms: is a anatomical structure morphogenesis; is a cell projection organization; part of cell morphogenesis
Child terms with annotated genes: glial cell projection elongation (1); plasma membrane bounded cell projection morphogenesis (242)
